embryonic hindlimb morphogenesis
Mus musculus, Gene Ontology annotations

The process, occurring in the embryo, by which the anatomical structures of the hindlimbs are generated and organized. The hindlimbs are the posterior limbs of an animal.

Identifier: GO:0035116
Parent terms: is a embryonic limb morphogenesis; is a hindlimb morphogenesis
Aspect: biological process
Evidence codes: IEA electronic annotation; IEP expression pattern; IGI genetic interaction; IMP mutant phenotype; ISO sequence orthology; ISS sequence or structural similarity

Genes annotated directly (35):
- Aff3 (AF4/FMR2 family, member 3): involved in, IEP PMID:18616733; ISO
- Alx3 (aristaless-like homeobox 3): acts upstream of or within, IGI with Alx4 (results in morphogenesis of foot) PMID:11641221
- Alx4 (aristaless-like homeobox 4): acts upstream of or within, IGI with Alx3 (results in morphogenesis of foot) PMID:11641221
- Bmp4 (bone morphogenetic protein 4): acts upstream of or within, IGI with Gpc3 (results in morphogenesis of hindlimb) PMID:10964473
- Chd7 (chromodomain helicase DNA binding protein 7): acts upstream of or within, IMP (results in morphogenesis of foot) PMID:16207732
- Ctnnb1 (catenin beta 1): acts upstream of or within, IMP (results in morphogenesis of hindlimb) PMID:12923052; IMP PMID:18231602
- Dicer1 (dicer 1, ribonuclease type III): acts upstream of or within, IMP (results in morphogenesis of hindlimb) PMID:16319892
- Fgf4 (fibroblast growth factor 4): acts upstream of or within, IGI with Fgf8 (results in morphogenesis of hindlimb bud) PMID:16245339
- Fgf8 (fibroblast growth factor 8): acts upstream of or within, IGI with Fgf4 (results in morphogenesis of hindlimb bud) PMID:16245339
- Gnas (GNAS complex locus): acts upstream of or within, IMP (results in morphogenesis of femur) PMID:15797856; IMP (results in morphogenesis of compact bone) PMID:15797856
- Gpc3 (glypican 3): acts upstream of or within, IGI with Bmp4 (results in morphogenesis of hindlimb) PMID:10964473
- Lmbr1 (limb region 1): acts upstream of or within, ISO
- Lrp6 (low density lipoprotein receptor-related protein 6): acts upstream of or within, IGI with Wnt7a (results in morphogenesis of foot) PMID:15880584; IGI with Wnt7a (results in morphogenesis of tibia-fibula pre-cartilage condensation) PMID:15880584; IGI with Rspo2 (results in morphogenesis of hindlimb) PMID:18256198; IMP (results in morphogenesis of hindlimb bud) PMID:19653321
- Mecom (MDS1 and EVI1 complex locus): acts upstream of or within, IMP (results in morphogenesis of hindlimb bud) PMID:17029558
- Med1 (mediator complex subunit 1): acts upstream of or within, IMP (results in morphogenesis of embryo) PMID:14500757
- Msx1 (msh homeobox 1): acts upstream of or within, IGI with Msx2 (results in morphogenesis of forelimb) PMID:21465616; IGI with Msx2 (results in morphogenesis of hindlimb) PMID:21465616; IGI with Msx2 (results in morphogenesis of leg) PMID:21465616; IGI with Msx2 (results in morphogenesis of autopod) PMID:21465616; 1 more | involved in, IEA
- Msx2 (msh homeobox 2): acts upstream of or within, IGI with Msx1 (results in morphogenesis of forelimb) PMID:21465616; IGI with Msx1 (results in morphogenesis of forearm) PMID:21465616; IGI with Msx1 (results in morphogenesis of hindlimb) PMID:21465616; IGI with Msx1 (results in morphogenesis of autopod) PMID:21465616; 1 more | involved in, IEA
- Notch1 (notch 1): acts upstream of or within, IMP (results in morphogenesis of foot) PMID:16245338
- Osr1 (odd-skipped related transcription factor 1): involved in, IGI with Osr2 PMID:21262216; IEA
- Osr2 (odd-skipped related 2): involved in, IEP PMID:11520675; IGI with Osr1 PMID:21262216; IEA
- Pitx1 (paired-like homeodomain transcription factor 1): acts upstream of or within, IGI with Pitx2 PMID:18231602 | involved in, IMP PMID:22071103
- Pitx2 (paired-like homeodomain transcription factor 2): acts upstream of or within, IGI with Pitx1 PMID:18231602
- Rarb (retinoic acid receptor, beta): acts upstream of or within, IGI with Rarg (results in morphogenesis of hindlimb) PMID:10075839
- Rarg (retinoic acid receptor, gamma): acts upstream of or within, IGI with Rarb (results in morphogenesis of hindlimb) PMID:10075839
- Rpgrip1l (Rpgrip1-like): acts upstream of or within, IMP (results in morphogenesis of hindlimb) PMID:17553904
- Rspo2 (R-spondin 2): acts upstream of or within, IGI with Lrp6 (results in morphogenesis of hindlimb) PMID:18256198; IMP (results in morphogenesis of hindlimb) PMID:18256198
- Shh (sonic hedgehog signaling molecule): acts upstream of or within, IMP PMID:11118883
- Smarca4 (SWI/SNF related, matrix associated, actin dependent regulator of chromatin, subfamily a, member 4): acts upstream of or within, IMP (results in morphogenesis of footplate apical ectodermal ridge) PMID:16192310
- Tbx3 (T-box 3): acts upstream of or within, IMP PMID:23844108
- Tbx4 (T-box 4): involved in, ISS; IEA; ISO
- Trp63 (transformation related protein 63): acts upstream of or within, IMP PMID:25503409
- Twist1 (twist basic helix-loop-helix transcription factor 1): involved in, IMP PMID:8988167
- Wnt3 (WNT family member 3): acts upstream of or within, IMP (results in morphogenesis of hindlimb) PMID:12569130
- Wnt7a (WNT family member 7A): acts upstream of or within, IGI with Lrp6 (results in morphogenesis of foot) PMID:15880584; IGI with Lrp6 (results in morphogenesis of tibia-fibula pre-cartilage condensation) PMID:15880584 | involved in, IEA; ISO
- Zbtb16 (zinc finger and BTB domain containing 16): acts upstream of or within, IMP (results in morphogenesis of hindlimb) PMID:10835630 | involved in, ISO
